Structure: larval pars intercerebralis
Species: Drosophila melanogaster
Database: Alliance of Genome Resources curated wild-type expression
Description: Pars intercerebralis of the larva. The neurons are split into bilaterally symmetric clusters on either side of the medial cleft.
Identifier: FBbt:00111670
Synonyms: larval PI
Parent terms: is a pars intercerebralis; part of cell body rind of larval protocerebrum

Genes expressed here (10):
- anox (anorexia): (larval stage, in situ reporter) PMID:21917925
- dimm (dimmed): (third instar larval stage, in situ reporter) PMID:18803813
- FMRFa (FMRFamide): (third instar larval stage, immunohistochemistry) PMID:17070515
- Ilp1 (Insulin-like peptide 1): (first instar larval stage, immunohistochemistry) PMID:17070515; (third instar larval stage, immunohistochemistry) PMID:17070515
- Ilp2 (Insulin-like peptide 2): (second instar larval stage, RNA in situ) PMID:12176357; (third instar larval stage, RNA in situ) PMID:12176357
- Ilp3 (Insulin-like peptide 3): (late third instar larval stage, RNA in situ) PMID:12176357
- Ilp5 (Insulin-like peptide 5): (third instar larval stage, RNA in situ) PMID:12176357; (second instar larval stage, RNA in situ) PMID:12176357
- Lgr3 (Leucine-rich repeat-containing G protein-coupled receptor 3): (third instar larval stage, in situ reporter) PMID:26510564
- sNPF (short neuropeptide F precursor): (larval stage, immunohistochemistry) PMID:18803813; (larval stage, in situ reporter) PMID:18803813
- Vsx1 (Visual system homeobox 1): (first instar larval stage, in situ reporter) PMID:17070515; (third instar larval stage, in situ reporter) PMID:17070515
